# prenyltransferase activity

Organism: Homo sapiens
Source: Gene Ontology annotations
Aspect: molecular function
Evidence codes: EXP inferred from experiment; IBA biological aspect of ancestor; IDA direct assay; IEA electronic annotation; IGI genetic interaction

Catalysis of the transfer of a prenyl group from one compound (donor) to another (acceptor).

Genes annotated directly (9):
- DHDDS (dehydrodolichyl diphosphate synthase subunit): contributes to, IDA PMID:25066056
- PDSS2 (decaprenyl diphosphate synthase subunit 2): contributes to, IEA | enables, IEA; IBA
- PDSS1 (decaprenyl diphosphate synthase subunit 1): contributes to, IEA | enables, IEA; IBA
- GGPS1 (geranylgeranyl diphosphate synthase 1): enables, IEA
- COX10 (cytochrome c oxidase assembly factor heme A:farnesyltransferase COX10): enables, IEA
- COQ2 (coenzyme Q2, polyprenyltransferase): enables, IGI with SGD:S000005324 PMID:15153069; IEA
- FDPS (farnesyl diphosphate synthase): enables, IEA
- NUS1 (NUS1 dehydrodolichyl diphosphate synthase subunit): contributes to, IDA PMID:25066056 | enables, IEA
- UBIAD1 (UbiA prenyltransferase domain containing 1): enables, EXP PMID:20953171; EXP PMID:25874989; IEA; IBA

Further genes annotated to more specific terms (8):
- FDFT1 (farnesyl-diphosphate farnesyltransferase 1)
- CHM (CHM Rab escort protein)
- RABGGTB (Rab geranylgeranyltransferase subunit beta)
- PTAR1 (protein prenyltransferase alpha subunit repeat containing 1)
- FNTA (farnesyltransferase, CAAX box, subunit alpha)
- FNTB (farnesyltransferase, CAAX box, subunit beta)
- RABGGTA (Rab geranylgeranyltransferase subunit alpha)
- PGGT1B (protein geranylgeranyltransferase type I subunit beta)

Identifier: GO:0004659
Parent terms: is a transferase activity, transferring alkyl or aryl (other than methyl) groups
Child terms with annotated genes: protein prenyltransferase activity (7); 4-hydroxybenzoate polyprenyltransferase activity (2); protoheme IX farnesyltransferase activity (1); squalene synthase [NAD(P)H] activity (1); prenyl diphosphate synthase activity (7); menadiol geranylgeranyltransferase activity (1)
